# AAGUCAG

Organism: Rattus norvegicus
Source: miEAA, miRBase Seed family mature

microRNAs (1):
rno-miR-6325
